Adrenergic signaling in cardiomyocytes
Homo sapiens, miEAA, miRPathDB KEGG mature

microRNAs (32):
hsa-miR-19a-3p, hsa-miR-3134, hsa-miR-4643, hsa-miR-29b-3p, hsa-miR-422a, hsa-miR-466, hsa-miR-143-3p, hsa-miR-185-5p, hsa-miR-1268a, hsa-miR-125a-5p, hsa-miR-10b-5p, hsa-miR-29a-3p, hsa-miR-1-3p, hsa-miR-203a-3p, hsa-miR-204-5p, hsa-miR-494-3p, hsa-miR-7-5p, hsa-miR-126-3p, hsa-miR-365a-3p, hsa-miR-196b-5p, hsa-miR-550a-3p, hsa-miR-3148, hsa-miR-6786-3p, hsa-miR-451a, hsa-miR-6503-3p,
hsa-miR-206, hsa-miR-184, hsa-miR-941, hsa-miR-219b-5p, hsa-miR-548ao-3p, hsa-miR-668-3p, hsa-miR-585-3p
